Organism: Sus scrofa
Source: Gene Ontology annotations
Aspect: biological process
Evidence codes: IEA electronic annotation

Genes annotated directly (3):
- IFNB1 (interferon beta 1): involved in, IEA
- PDE12 (phosphodiesterase 12): involved in, IEA
- RIOK3 (RIO kinase 3): involved in, IEA

Further genes annotated to more specific terms (10):
- CGAS (cyclic GMP-AMP synthase)
- DHX9 (DExH-box helicase 9)
- IFIH1 (interferon induced with helicase C domain 1)
- MAVS (mitochondrial antiviral signaling protein)
- MUL1 (mitochondrial E3 ubiquitin protein ligase 1)
- OAS1 (2'-5'-oligoadenylate synthetase 1)
- RIGI (RNA sensor RIG-I)
- STING1 (stimulator of interferon response cGAMP interactor 1)
- ZC3HAV1 (zinc finger CCCH-type containing, antiviral 1)
- ZCCHC3 (zinc finger CCHC-type containing 3)

GO term: cellular response to dsRNA
Any process that results in a change in state or activity of a cell (in terms of movement, secretion, enzyme production, gene expression, etc.) as a result of a double-stranded RNA stimulus.
Identifier: GO:0071359
Synonyms: cellular response to double-stranded RNA
Parent terms: is a response to dsRNA; is a cellular response to nitrogen compound
Child terms with annotated genes: cellular response to exogenous dsRNA (10)
